Organism: Mus musculus
Source: Mouse Genome Informatics, Mammalian Phenotype annotations of single-gene genotypes

Genes whose perturbation gives this phenotype (2):
- Enam (enamelin): Enam<abte>/Enam<+> PMID:15271968; Enam<tm1.1Jcch>/Enam<+> PMID:18252720
- Fam20a (FAM20A, golgi associated secretory pathway pseudokinase): Fam20a<tm1Lex>/Fam20a<tm1Lex> PMID:22732358

Phenotype: abnormal upper incisor color
anomaly in the color and shading of the upper incisors, which normally presents in shades of white
Identifier: MP:0030139
Synonyms: abnormal maxillary incisor color; abnormal maxillary incisor colour; abnormal upper incisor colour
Parent terms: is a abnormal incisor color
